# sarcoglycan complex

Organism: Caenorhabditis elegans
Source: Gene Ontology annotations
Aspect: cellular component
Evidence codes: IBA biological aspect of ancestor; IEA electronic annotation

A protein complex formed of four sarcoglycans plus sarcospan; there are six known sarcoglycans: alpha-, beta-, gamma-, delta-, epsilon- and zeta-sarcoglycan; all are N-glycosylated single-pass transmembrane proteins. The sarcoglycan-sarcospan complex is a subcomplex of the dystrophin glycoprotein complex, and is fixed to the dystrophin axis by a lateral association with the dystroglycan complex.

Genes annotated directly (3):
- sgca-1 (CADG domain-containing protein;Dystroglycan-type cadherin-like domain-containing protein): part of, IEA; IBA
- sgcb-1 (Beta-sarcoglycan): part of, IEA; IBA
- sgn-1 (Sarcoglycan complex subunit protein): part of, IEA

Identifier: GO:0016012
Synonyms: sarcoglycan-sarcospan complex
Parent terms: is a plasma membrane protein complex; part of dystroglycan complex
